Organism: Homo sapiens
Source: Enrichr library lncHUB lncRNA Co-Expression
Set type: genes whose expression correlates most with the named gene across public RNA-seq samples
Resource: https://amp.pharm.mssm.edu/lnchub/

Genes (100):
IRF2BP1, MYPOP, TRAPPC6A, C15orf61, GMPPB, TREX1, DMAC2, ALKBH7, UBE2M, TRAPPC2B, CCDC61, IL17RC, ADCK1, AP5S1, APEH, ZNF213, IDH3G, TOR2A, BCKDHA, TMEM161A, SWSAP1, ATP6V0C, ZBTB45, COX8A, TMEM187,
ZNF653, MPND, MRPL41, ABHD14A, RNF123, ZNF628, ZNF784, RPP25L, ABHD16B, DEXI, SMDT1, MLST8, TRAPPC9, NDUFAF3, SPHK2, FBXW5, TMEM205, NAPA, ZNF576, COPE, AKT1S1, HACL2, DNAJC30, PNPLA4, RITA1,
PEX7, POLR2L, TMEM53, CYB561D2, TMEM143, NDUFA7, ZNF574, ZNF837, NR1H2, MED16, FBXL15, FN3K, CHCHD5, ZNF584, NAA60, MECR, WDR24, ETV2, DOLK, NECAB3, NPRL2, TBC1D17, OCEL1, TMEM175, UFSP1,
MPV17L2, NAA80, MBLAC1, CCDC159, CPLANE2, VRK3, MCAT, TIGD6, ENDOG, ATPAF2, SLC39A3, TRAPPC5, ZNF777, ZSCAN22, MRPS34, CLPTM1, NDUFS7, ALG12, ZNF524, NUDT16L1, CLPP, TEX264, ATP6AP1, TPGS1, UBOX5

Gene list: NAPA-AS1
